# Collagen formation

Organism: Homo sapiens
Source: Harmonizome dataset Reactome Pathways 2024
Set type: pathway
Association: protein-pathway associations from curated pathways
Measurement: association by literature curation

Genes (90):
PCOLCE2 P4HA2 COL24A1 COL1A2 LOXL4 COL5A3 COL4A2 COL3A1 ADAMTS14 COL26A1 CRTAP COL9A3 COL20A1 COL4A6 COL6A1 COL17A1 CTSB COL10A1 LAMB3 COL18A1 CTSS COL9A2 COL8A1 COL2A1 PLOD1
COL14A1 MMP7 P4HA3 LOXL1 COL1A1 SERPINH1 P3H3 P4HA1 CTSV ITGB4 COL22A1 COL25A1 COL28A1 ADAMTS2 COL4A4 DST MMP20 P3H2 COL6A5 COLGALT2 COL27A1 COL21A1 COL12A1 ITGA6 MMP9
ADAMTS3 COL4A3 LAMA3 COL8A2 MMP3 PLEC COL23A1 P4HB COL5A2 MMP13 BMP1 PPIB COL4A5 COL11A1 COL9A1 COL4A1 COL16A1 COL15A1 COL6A3 PLOD3 CTSL COL6A6 PLOD2 LOXL2 LOXL3
COL11A2 LAMC2 COLGALT1 PXDN P3H1 TLL2 COL5A1 COL7A1 COL19A1 CD151 TLL1 LOX COL6A2 COL13A1 PCOLCE

Link: https://reactome.org/PathwayBrowser/#/R-HSA-1474290
